retinitis pigmentosa 41
Danio rerio, Alliance of Genome Resources disease annotations

A retinitis pigmentosa that has material basis in mutation in the PROM1 gene on chromosome 4p15.

Identifier: DOID:0110376
Synonyms: Retinal Degeneration, Autosomal Recessive, Prominin-Related; RP41
Parent terms: is a autosomal recessive disease; is a retinitis pigmentosa
Evidence codes: IEA electronic annotation

Associated genes (2):
- prom1a (prominin 1a): implicated via orthology, IEA based on PROM1 (Hsa), Prom1 (Mmu)
- prom1b (prominin 1 b): implicated via orthology, IEA based on PROM1 (Hsa), Prom1 (Mmu)
